Gene set: Recycling Endosome (GO:0055037)
Species: Homo sapiens
Database: Enrichr library GO Cellular Component 2026
Set type: genes annotated to a Gene Ontology cellular component
Resource: http://www.geneontology.org/

Genes (162):
NEU3 SCAMP1 BACE1 PACSIN2 SNX18 RAP2B RAB8A SLC30A10 FCHSD1 ENTREP1 RAB25 MLC1 TMEM230 EHD4 INPP5F HLA-C ATP13A4 VPS50 SLC9A3 AKAP5 SCAMP3 ULK1 CLN3 MTMR4 SLC11A2
RASSF9 GPER1 MCTP1 VPS53 SNF8 ATP11A B2M MYO5B TNF CLCN3 RAB4A RAB11FIP3 VPS51 SLC9A9 LZTR1 SLC9A7 RAB11A LDLRAP1 RAC1 EHD2 CD22 VTI1B HFE RAB17 CFTR
OR2A4 PDIA3 TF ABCG1 DENND6A ATP13A3 RELCH RAB35 SLC1A1 HLA-F DENND6B STX12 LTF SLC36A2 STX7 TFRC SLC9A6 HLA-A GGA3 EHD1 PLEKHA3 ATP11B WIPF3 VIPAS39 FCHSD2
ABCB11 SORL1 TPP1 RAB12 TBC1D14 SLC39A4 BOK HLA-E LMTK2 FZD7 MELTF GRIA1 WASHC1 CLTCL1 CD274 VPS16 SCAMP2 RAB29 STX6 ATG9B RAB11B RAP2A PLEKHJ1 OPTN RAB11FIP5
REP15 MICALL2 ATP9A TBC1D17 HLA-G PHETA2 MYO5A PHETA1 RAB10 TBC1D12 PDLIM4 RAB11FIP4 TUBGCP4 DYNC1I1 ARF6 RAB14 CLIP3 ZDHHC2 SLC9A5 FER1L6 ATG9A COMMD1 CLCN4 HLA-B MICALL1
RAB8B STX11 RAN AP1G1 VPS52 ARFGEF2 RAB4B AVL9 TPCN1 BAIAP3 DNM2 NDRG1 GPR161 EHD3 SLC31A1 RAP2C CMTM6 SCAMP5 SH3TC2 TUBG1 APP ATP11C SLC9B2 SYT11 USP6
LAMP5 ZFYVE27 STX8 NSG1 ENTR1 TUBA1A SCAMP4 VAMP8 VAMP3 RAB13 SNX32 PLA2G3
